GO term: regulation of exit from mitosis
Species: Saccharomyces cerevisiae S288C
Database: Gene Ontology annotations
Description: Any process involved in the progression from anaphase/telophase to G1 that is associated with a conversion from high to low mitotic CDK activity.
Identifier: GO:0007096
Parent terms: is a regulation of mitotic cell cycle phase transition
Regulates: regulates exit from mitosis
Child terms with annotated genes: negative regulation of exit from mitosis (25); positive regulation of exit from mitosis (7)
Aspect: biological process
Evidence codes: IBA biological aspect of ancestor; IDA direct assay; IEA electronic annotation; IGI genetic interaction; IMP mutant phenotype; IPI physical interaction

Genes annotated directly (14):
- CDC24 (Rho family guanine nucleotide exchange factor CDC24): involved in, IMP PMID:12234925
- CLA4 (serine/threonine protein kinase CLA4): involved in, IMP PMID:12234925
- MOB1 (Mob1p): involved in, IGI with LTE1 PMID:9436989; IGI with CDC15 PMID:9436989; IGI with CDC5 PMID:9436989; IMP PMID:9436989
- CDC42 (Rho family GTPase CDC42): involved in, IMP PMID:12234925
- GIC1 (Gic1p): involved in, IMP PMID:14734533
- CDC14 (phosphoprotein phosphatase CDC14): involved in, IMP PMID:10219244; IBA; IEA
- STE20 (mitogen-activated protein kinase kinase kinase kinase STE20): involved in, IMP PMID:12234925
- DBF20 (serine/threonine-protein kinase DBF20): involved in, IBA
- NUR1 (Nur1p): involved in, IMP PMID:25569132; IBA
- GIC2 (Gic2p): involved in, IMP PMID:14734533
- CDC15 (serine/threonine protein kinase CDC15): involved in, IMP PMID:11267871
- DBF2 (serine/threonine-protein kinase DBF2): involved in, IBA
- SKP1 (SCF ubiquitin ligase subunit SKP1): involved in, IMP PMID:17205042; IPI with BFA1 PMID:17205042
- RIO1 (protein kinase RIO1): involved in, IDA PMID:11972772

Further genes annotated to more specific terms (30):
AMN1, ARP1, BFA1, BIM1, BMH1, BUB2, BUD14, BUD2, CDC55, CDC7, DBF4, DMA1, DMA2, ESP1, GLC7, HOG1, KAR9, KEL1, KEL2, KIN4, LTE1, MCK1, NET1, NUD1, PDS1,
RTS1, SLK19, SPC72, SPO12, TEM1
